Organism: Caenorhabditis elegans
Source: WormBase anatomy annotations

Genes expressed here (1):
- ahr-1 (Aryl hydrocarbon receptor protein 1): WBPaper00013450

Structure: TR.ppp
cell, which is the posterior descendent of TR.pp.
Identifier: WBbt:0007017
Parent terms: is a post-embryonic cell
